# LS123

Organism: Homo sapiens
Source: Harmonizome dataset CCLE Cell Line Gene CNV Profiles
Set type: cell line
Association: gene-cell line associations by copy number variation of gene across cell lines
Measurement: copy number variation by microarray

High copy number (1569):
SHCBP1, ANKRD26P1, SIAH1, LOC100507577, LONP2, NETO2, HDIP1, MYLK3, VPS35, ORC6, ABCC12, ABCC11, TMEM200A, GPT2, DNAJA2, LOC613037, CORO1A, ITFG1, ESCO1, SNRPD1, REXO2, ABHD3, MIR320C1, GREB1L, NXPE4,
NXPE1, RBM7, MIB1, MIR1-2, MIR133A1, NXPE2, CTF1, FBXL19-AS1, BCL7C, MIR762, MIR4519, ORAI3, FBXL19, RNA5SP411, LINC02167, SLC7A5P1, SPN, QPRT, TLCD3B, FIMP1, ALDOA, DOC2A, HIRIP3, INO80E, TAOK2,
TMEM219, C16orf54, NNMT, C11orf71, BRD7P3, LOC100862671, LOC730183, PRSS53, ZNF646, VKORC1, ZNF668, STX4, TUFM, MIR4721, HSD3B7, STX1B, SETD1A, SMG1P5, CD2BP2, GDPD3, MAPK3, YPEL3, TBX6, PPP4C, KIF22,
ZG16, MAZ, PRRT2, CDIPTOSP, CDIPT, PAGR1, MVP, SEZ6L2, ASPHD1, KCTD13, HTR3A, ZBTB16, TGFB1I1, SLC5A2, ITGAD, ZNF843, COX6A2, ARMC5, TRIM72, PRSS8, PYCARD, FUS, PRSS36, KAT8, PYDC1,
BCKDK, ITGAX, ITGAM, ZNF267, KRABD5, RUSF1, YBX3P1, CLUHP3, AHSP, ATXN2L, ZNF629, SNORA30, SRCAP, FBRS, RRN3P2, NFATC2IP, MIR4517, CD19, RABEP2, PHKG2, RNF40, CFAP119, PRSS45P, CEP85L, PLN,
ERCC3, CYP27C1, MAP3K2, PROC, MIR4783, IWS1, HS6ST1, ACOXL, HTR3B, TMPRSS5, CLDN25, ZW10, GATA6, CTAGE1, USP28, BCL2L11, SPNS1, LAT, ZNF785, ZNF764, ZNF688, ZNF689, LIMS2, GPR17, MYO7B,
SFT2D3, TBC1D10B, UXS1, ECRG4, UGGT1, GYPC, SAP130, POLR2D, AMMECR1L, WDR33, DPP10-AS1, ST6GAL2, RGPD3, SYNGR4, KDELR1, SULT1C3, CYTH2, LMTK3, ANAPC1, FBLN7, ZC3H6, TMEM87B, RGPD8, MERTK, ZC3H8,
NCK2, DCTPP1, SEPHS2, NTN5, DBP, CA11, SPHK2, RPL18, SPACA4, SACK1E, BCAT2, FUT2BP, SOWAHC, SEPTIN10, LINC00900, PLET1, PTS, TEX12, IL18, BCO2, SDHD, TIMM8B, LIN7B, C19orf73, NTF4,
CGB8, CGB5, CGB7, CGB1, CGB2, SNAR-G1, SNAR-G2, FDXACB1, CFAP68, SEPTIN1, MYL11, ZNF771, PHKB, KCNJ14, GRWD1, GRIN2D, SH2B1, LOC100289092, ATP2A1, HRC, TRPM4, PPFIA3, LOC100130700, LOC285000, POU3F3,
FTL, BAX, NUCB1, DHDH, HSD17B14, CGB3, LHB, RUVBL2, GYS1, ANKK1, TTC12, NCAM1-AS1, MIR4301, DRD2, PLGLA, EMP3, SLC5A7, CABP5, PLA2G4C, TMEM143, ODAD1, ZNF114, SULT1C2, SULT1C4, IL37,
IL36G, SULT1C5P, IL1A, IL1B, IL36RN, IL36A, IL36B, IL38, CARD8-AS1, LIG1, SNAR-C3, SNAR-C4, SNAR-A2, SNAR-A12, SNAR-C5, SNAR-C1, SNAR-C2, SNAR-A1, SNAR-A13, TPRX1, CRX, SULT2A1, CHCHD5, POLR1B, SLC20A1,
TTL, FLJ42351, SNRNP70, KCNA7, ZNF747, ZNF768, LOC100499194, LINC01114, RASIP1, MAMSTR, LINC01102, FUT1, IZUMO1, LOC100287010, FGF21, FUT2, PIH1D2, NKAPD1, DLAT, CRYAB, C11orf52, DIXDC1, HSPB2-C11orf52, HSPB2, ZNF48,
POU2AF2, MYCT1, VIP, DDX18, INSIG2, PRR14, LINC01191, MIR4324, FAM138B, CADM1, LIMS1, TSLIG2, MRPS9, PANTR1, PLEKHA4, PPP1R15A, MIR4267, SIGLEC16, FBXO5, MTRF1L, RGS17, NCAM1, FDX1, SIGLEC11, ELSPBP1,
BSPH1, CKAP2L, CHST10, NMS, CARD8, SELENOW, EHD2, MIR4741, MIR4518, ITGAL, EDAR, RANBP2, CCDC138, MIR34C, MIR34B, BTG4, KBTBD3, AASDHPPT, LOC100132078, LONRF2, MARCO, EN1, POU2AF1, MIR4491, CCDC93,
RAB6C-AS1, RAB6C, LOC389033, ALG9, PPP2R1B, KLK5, KLK6, KLK7, KLK4, NAPSA, KCNC3, LAYN, HOATZ, CD37, DKKL1, TEAD2, SNAR-D, SNAR-B2, SNAR-B1, DBI, C2orf76, C1QL2, STEAP3, FOXD4L1, MYH14,
IZUMO2, ZNF473, PPP1R14C, TULP2, WASH2P, DDX11L2, MIR3190, MIR3191, ARHGAP20, GCC2, RBBP8, KLK8, KLK9, KLK12, KLK10, KLK11, CTU1, SYNE1, PDCL3, SIGLEC7, SIGLEC17P, MEIS3, CD33, SIGLECL1, DHX34,
ULBP3, BICRA, BBC3, RAET1E-AS1, RAET1K, RAET1E, RAET1G, RAET1L, ULBP2, ULBP1, C5AR2, C5AR1, CCDC9, INAFM1, MIR4265, SH3RF3-AS1, MIR4266, FHL2, ACTR3, MIR4782, SLC35F5, CREG2, RFX8, SH3RF3, MSANTD4,
TMEM185B, EPB41L5, SIGLEC8, PSD4, GPR32, SNORD88C, TMEM277P, SNORD88A, SNORD88B, KLK1, ACP4, C19orf48P, MYBPC2, LRRC4B, ASPDH, JOSD2, SYT3, EMC10, NR1H2, POLD1, GARIN5A, SPIB, SNAR-F, C19orf81, LOC643923,
KLK3, KLKP1, KLK2, SIK2, LINC01101, INHBB, RALB, EPM2A, NAPSB, FBXO30, LOC100507557, TFCP2L1, SHPRH, SLC6A16, MIR4749, PNKP, CABLES1, TMEM37, SCTR, RAB32, FLT3LG, SLC17A7, GFY, PIH1D1, KASH5,
ALDH16A1, PTH2, GPR45, TGFBRAP1, ACAT1, CUL5, POGLUT3, RNF149, SNORD89, MIR5696, CNOT11, FUZ, PTOV1-AS1, MED25, PTOV1, IL1R1, ZNF473CR, KATNA1, ZC3H12D, SUMO4, PPIL4, KLK14, KLK13, LRP11, RPL31,
ELMOD1, SIGLEC9, IGLON5, RNU4ATAC, CLASP1, RABL2A, SLN, ZC3H12C, C11orf87, RDX, NUP43, MIR150, SNORD32A, SNORD34, SNORD33, RPL13A, RPS11, SNORD35A, SNORD35B, CLDND2, C19orf84, VSIG10L, ETFB, NKG7, LIM2,
TMEM160, ARHGAP35, SIGLEC10, LOC100129083, IL1R2, RRAS, CFAP221, TMEM177, PRRG2, PRR12, CEACAM18, DDX10, PAX8-AS1, CLEC11A, SHANK1, PTPN4, ZNF728, ALKBH8, NPHP1, MALL, CARD18, KPTN, ZNF541, IL36R, LOC100128176,
TMEM182, SLC67A2, MIR125A, MIR99B, MIRLET7E, SPACA6, GRIA4, UST, ZNG1B, CASP4, ZC3H4, NPAT, SAE1, MIR4751, ATF5, CASP1, CARD16, AP2A1, VRK3, STARD7-AS1, RAB39A, LOC606724, SLX1A-SULT1A3, SLX1A, SLX1B,
LOC388242, BOLA2, LOC613038, SULT1A4, SULT1A3, BOLA2B, SLX1B-SULT1A4, PCMT1, ATM, GLI2, NHSL1-AS1, CCDC28A, LOC100507462, ABRACL, REPS1, HECA, MTLN, LOC100507334, MIR3145, HEBP2, NHSL1, CITED2, LOC645434, POU2AF3, COLCA1,
EXPH5, LOC100132735, ADM5, MIR5088, SLC9A2, C2orf92, IRF3, ZAP70, SCAF1, NOSIP, NPAS1, LINC01530, IL33R, SIGLEC6, SIGLEC12, CARD17P, IL18RAP, MIR4772, SLC9A4, CPT1C, ZNF766, MIR643, ZNF480, NAPA-AS1, TAB2,
SLC8A2, NAPA, PBOV1, ARFGEF3, ADAT2, RIOK3, SLC35D4, GPAT2, TMEM131, AP2S1, SNAR-E, CASP12, NUP62, CASP5, TSKS, ACTR1B, ZNF610, ASTL, DUSP2, ADRA2B, COX5B, CIAO1, TMEM127, STARD7, SMG1P2,
PAX8, GINM1, HAS1, FPR1, TBC1D17, AKT1S1, MIR4750, ECT2L, TXLNB, TSN, NIFK, NIFK-AS1, LOC153910, HIVEP2, PRMT1, ZNF714, MAP4K4, BCL2L12, ZNF175, FCGRT, IL18R1, UNC50, COA5, MGAT4A, C11orf65,
ZNF626, KATNBL1P6, ADGB, GRM1, TXNDC9, FAR2P2, CNGA3, INPP4A, PEX3, FUCA2, TEKT4, LOC442028, MAL, MRPS5, ZNF430, ZNF85, PPP5D1P, LOC285740, PNMA8B, CALM3, PPP2R1A, FAHD2CP, FKRP, STRN4, SLC1A5,
PTGIR, DACT3, GNG8, DACT3-AS1, GUCY1A2, TAAR3P, TAAR1, TAAR2, ZNF611, ZNF600, ZNF880, ZNF528, ZNF83, SIGLEC5, TBC1D8, NPC1, ZNF137P, ZNF701, ANKRD29, SNRNP200, VTA1, NPAS2, ADGRG6, CEP57, MTMR2,
FAM76B, IL4I1, STX11, NMBR, IL1RN, KLK15, STXBP5, PRKD2, MIR320E, MIR3127, CNNM4, ANKRD39, ANKRD23, CNNM3, SEMA4C, ZNF836, LATS1, MIR3668, SF3B5, MTHFD1L, RCN3, FPR2, LINC01277, MIR1260B, JRKL,
CCDC82, HYMAI, C2orf15, LIPT1, MITD1, MRPL30, PLAGL1, LTV1, ZNF431, ZC2HC1B, CRACDL, TSGA10, ZNF98, CCDC8, PNMA8A, GOLGA2P9, ZNF99, RMC1, ZNF514, ZNF2, PROM2, PERP, LOC100130476, TNFAIP3, ZNF724,
L3MBTL3, IMP4, VMA22, PTPN18, FAM95A, ANKRD20A8P, ZNF729, FAM178B, ZNF320, ZNF221, ZNF226, AFF3, STXBP5-AS1, ZNF233, BIRC8, FAM90A27P, TAAR5, ZNF534, ITPRIPL1, NCAPH, VWA3B, SAMD5, ZNF160, MTNR1B, FAHD2A,
KCNIP3, NOP53, SNORD23, DDI1, CXCL17, CNFN, LIPE, CIC, PAFAH1B3, MEGF8, TMEM145, PRR19, ZNF577, LMAN2L, FER1L5, MIR4300, CFHR1, ZNF726, MIR4465, ZNF808, ZNF429, ZNF493, PHACTR2, ZNF91, LINC00664,
ZNF708, ZNF738, JRKL-AS1, SAMD3, LYG2, ZNF492, PSG9, SLC35F2, EIF5B, CCDC90B, LYG1, SASH1, EED, ZNF816, MIR548AL, TMEM135, ZNF284, ZNF222, ZNF223, ZNF155, ZNF404, ZNF45, LOC100505715, ZNF234, PRCP,
ARID5A, KANSL3, LOC643733, IZUMO1R, AKAP7, ZNF227, ZNF112, ZNF235, SNRPD2, QPCTL, SMLR1, MIR642B, MIR642A, GIPR, VN1R4, VN1R2, EML2, MIR330, EML2-AS1, LOC641367, HEPHL1, ZNF100, ZNF845, ZNF677, ENDOD1,
ZNF43, ZNF765, SNORA33, SNORD101, SNORD100, RPS12, SLC18B1, STX7, VNN2, VNN3P, ZNF525, TAAR6, TAAR8, VNN1, TAAR9, ZNF676, FPR3, NEURL3, ZNF208, TRIM43B, EPB41L2, MIR4490, ZNF675, ZNF681, ZNF415,
ZNF347, ZNF613, GPR4, OPA3, RTN2, FOSB, PPM1N, VASP, CEACAM1, CEACAM8, ZNF702P, TRIM64B, ZNF578, CYP2A13, RAB30-DT, DDIAS, SNORA70E, PCF11, ANKRD42, FAT3, GSK3A, ERF, REV1, ARG1, NDUFA9,
DYRK4, AKAP3, ZNF526, DEDD2, CYP2F1, NOX4, DMPK, LOC388553, DMWD, SIX5, FBXO46, CCDC61, MIR769, PGLYRP1, NOVA2, NANOS2, CCDC83, CREBZF, TMEM126A, TMEM126B, CCDC89, HIKESHI, ZNF224, LOC100379224, ZNF225,
FAM181B, PRSS23, LOC100506368, OR7E2P, FZD4, ZNF230, SMCO4, ZNF283, IRGC, XRCC1, IRGQ, PLAUR, PINLYP, ETHE1, ZNF428, SRRM5, ZNF575, ZNF576, CADM4, PICALM, SRSF8, B9D2, EXOSC5, TMEM91, LINC01013,
GRIK5, ZNF574, GPR83, ANKRD49, MRE11, LINC00937, DDX12P, PSG7, HIF3A, PPP5C, UTRN, ZNF616, MAML2, ZNF705A, CLEC4A, POU5F1P3, TYR, CCN2, RAB38, GRM5-AS1, CTAGE9, MED23, OR2A4, ENPP3, IFFO1,
GAPDH, MRPL51, SCARNA10, NCAPD2, UBTFL1, RPSA2, TRIM43, SYMPK, ZNF649, ERCC2, SLC36A4, KLC3, PLEKHG6, TNFRSF1A, VAMP1, LRRC23, ERCC1, POLR1G, MIR4693, LAG3, PTMS, CD4, ATN1, C12orf57, PTPN6,
MIR200C, MIR141, ZNF180, PHB2, SCARNA12, IGFL4, IGFL3, IGFL2, ENO2, ZNF229, DKFZP434J0226, C1RL-AS1, C1RL, RBP5, C1R, EMG1, LPCAT3, C1S, CEACAM20, AXL, HNRNPUL1, CCDC97, IGFL1, RAB30, FAHD2B,
CD27, TAPBPL, CD27-AS1, HAVCR1P1, FERRY3, RAD51AP1, KCNA6, GALNT8, CKM, FGF6, MARK4, MIR4323, LOC100505622, POU2F2, BLOC1S3, EXOC3L2, LOC642846, FOLH1B, MED17, TRIM77, RSPH6A, MYPOP, IRF2BP1, FOXA3, TPM3P9,
SNORA8, SNORA1, SNORA32, SNORA18, MIR1304, SNORA40, TAF1D, CEP295, BKGD, SCARNA9, SNORA25, SNORD6, SNORD5, CYP2G1P, ZNF254, RABAC1, ATP1A3, LYPD3, PHLDB3, AMOTL1, FUT4, C11orf97, PIWIL4, LYPD5, KCNN4,
SMG9, TCF21, LINC01312, ZNF816-ZNF321P, DEUP1, SCNN1A, LTBR, KDM4E, KDM4D, CWC15, B3GNT8, BCKDHA, ERICH4, TGFB1, DMAC2, CEACAM7, CD9, VSTM5, LOC284344, LINC00326, ZNF761, SESN3, KCNA1, CCDC81, KCNA5,
PIANP, FOXJ2, C3AR1, NECAP1, ZNF813, NANOG, NANOGNB, CLEC4C, ENPP1, ACSM4, CTSC, TBPL1, ZNF841, ZNF614, ING4, ACRBP, NAALAD2, NOP2, LPAR5, CHD4, SCARNA11, CHORDC1, COPS7A, ZNF350, GNB3,
GPR162, P3H3, TPI1, CDCA3, SPSB2, USP5, PPP1R13L, DSTNP2, ZNF321P, CLSTN3, PEX5, PZP2P, PZP, LINC00987, LYPD4, DMRTC2, RPS19, CD79A, ARHGEF1, CEACAM3, PDGFD, CYP2S1, NTF3, PSG2, PSG3,
FGF23, SLC2A12, NKPD1, TRAPPC6A, CLASRP, GEMIN7, ZNF296, PPP1R37, ZNF665, TEX101, SYTL2, PSG6, CD177, PRG1, CEACAM21, CEACAM5, CEACAM4, SLC35D3, NHEG1, IL20RA, GRM5, CD163, CD163L1, KLRG1, PHC1,
M6PR, CLEC6A, RIMKLB, ZNF384, ESR1, DPPA3, APOBEC1, GDF3, PSG4, MIR3662, SULT2B1, MLF2, CYP2B6, CNTNAP5, CEACAM22P, ZNF749, ZNF17, VN1R1, RPL13P5, ZNF28, ZNF667-AS1, ZNF471, MIR4435-2HG, NUMBL, COQ8B,
IL22RA2, PSG11, IFNGR1, ALDH8A1, VSTM1, LINC01010, TARM1, HMGA1P7, MIA-RAB4B, RAB4B-EGLN2, EGLN2, RAB4B, MIA, A2M-AS1, A2M, LINC00612, ZNF417, PANX1, ZNF304, TRAPPC2B, ZNF547, ZNF543, ZNF548, ZNF586, CLEC4E,
CLEC4D, AICDA, MFAP5, A2ML1, CYP2A6, ZNF416, ZIK1, ZNF134, ZNF530, ZNF550, ZNF773, MOXD1, OSCAR, ZNF154, ZNF671, ZNF551, ZNF776, ZNF432, MYADM, IGSF23, ZNF582, FAR2P1, PSG1, CYP2B7P, ITPKC,
ACTMAP, ZNF667, ZNF615, TIGAR, ME3, ZNF460, MIR708, MIR5579, PEG3-AS1, PEG3, PDE7B, MIMT1, DPRX, ZNF257, RELB, SNRPA, LINC00273, CEACAM6, LOC284379, SGK1, CLECL1, CLEC2A, CLEC2B, CLEC12B, CLEC12A,
KLRF2, KLRF1, CD69, CLEC1B, CLEC2D, KLRB1, LOC374443, ZNF542P, PCAT19, MIR517B, MIR520G, MIR520D, MIR516B1, MIR518A2, MIR517C, MIR518D, MIR522, MIR521-1, MIR518A1, MIR519A1, MIR527, MIR520H, MIR516A1, MIR518E, ZNF582-DT,
ZNF583, FKBP1AP1, ZNF587B, ZNF587, ZNF814, ZNF835, SMIM17, ZNF419, BCLAF1, MTFR2, ZNF772, LILRP2, ZNF211, NDUFA3, ZSCAN4, APOC2, APOC4-APOC2, APOC4, APOC1P1, CLPTM1, MIR4531, CACNG6, CACNG8, MIR935, MIR1283-2,
MIR516A2, ZFP28, ZSCAN1, TAS2R31, MIR519A2, ZNF552, KLRA1P, MAGOHB, ZIM2, LOC100128398, ZNF418, TAS2R19, TAS2R10, TAS2R9, PRH1, PRR4, MIR1323, MIR498, MIR512-2, MIR512-1, MIR520E, MIR519E, MIR515-1, MIR515-2, MIR523,
MIR525, MIR520C, MIR520A, MIR521-2, MIR519D, MIR526A1, MIR524, MIR520F, MIR517A, MIR520B, MIR518C, MIR518B, MIR518F, MIR526B, MIR1283-1, MIR519C, ZNF135, HNRNPA1P10, TMC4, CNOT3, LENG1, CLEC1A, CLEC9A, CLEC7A, MBOAT7,
AURKC, ZNF805, OLR1, ZNF331, MIR516B2, MIR526A2, MAP7, NCR1, NLRP7, ZNF544, GABARAPL1, LILRB1, LILRB4, ZNF8, TAS2R8, TAS2R7, LOC646862, ZNF584, ZNF549, TFPT, PRPF31, PPME1, NLRP12, MIR372, MIR373,
MIR371B, MIR371A, ANO2, LIPT2, APOC1, PVR, CACNG7, PRKCG, PRH2, TAS2R14, TAS2R13, TAS2R20, TAS2R50, PARP11, TMEM52B, TSEN34, ZIM3, DUXA, ZNF470, MIR139, PDE2A, KLRC4, NLRP2, ZNF264, NLRP5,
ZNF256, C19orf18, ZNF606, TRIM49C, ZSCAN22, MIR519B, EYA4, PLEKHB1, ZNF132, ZSCAN5B, GALP, RELT, FCAR, COA4, MRPL48, ZNF329, PAAF1, LILRB5, KLRD1, PSG5, LILRA1, SLC27A5, ZBTB45, ZNF468, YBX3,
APOE, CEACAM19, USP29, MAP3K5, ZNF274, LOC574538, ZNF444, MIR4754, ZNF497, A1BG-AS1, A1BG, ZNF837, ARAP1, LOC100507424, RHNO1, VWF, FOXM1, SLC6A12, KCNE3, TPBGL, ZSCAN18, RAB6A, KLRC1, ARHGAP42, P2RY6,
P2RY2, LOC283440, DNAJB13, ZNF579, FIZ1, PGM2L1, ZNF324, LILRA2, KIR3DX1, ZNF446, MIR4696, CEACAM16, POLD3, CRACR2A, TOMM40, NECTIN2, BCAM, CYP2A7, NLRP13, ZNF628, NAT14, SHISA7, UBE2S, ISOC2, NLRP4,
LILRB2, ZNF787, NEU3, RPS9, SBK2, SBK3, GP6, UCP2, ARRB1, MIR326, UCP3, NRIP2, ITFG2, FKBP4, LAIR2, NLRP11, PRMT8, TMEM86B, PPP6R1, ZNF324B, CHMP2A, TRIM28, C2CD3, UBE2M, BLVRB,
NLRP8, TSPAN9, NARS2, TENM4, PEX7, FAM168A, LTBP4, ARHGEF17, AHI1-DT, ZNF524, ZNF71, CHRDL2, TMEM150B, HSPBP1, BCL3, CBLC, CACNA1C-IT3, TRPC6, FAM66C

Low copy number (330):
LOC392232, TTC23L, PDZD2, PUS7, FAM185A, PITX2, OSTC, CFI, RRH, ENPEP, GAR1, C5orf22, OR4N2, SUB1, NPR3, MTMR12, ZFR, RPL34, PPP1R3A, FOXP2, GGT7, DROSHA, ETNPPL, LEF1-AS1, MIR4279,
GOLPH3, LRIT3, OR4L1, GLG1, PLA2G12A, CASP6, LINC00707, EIF3IP1, LOC100631378, CYP2U1, HADH, OCIAD2, OCIAD1, NPNT, SLC10A4, FRYL, COMMD8, NIPAL1, DOP1A, UBE3D, LARP7, MIR302B, MIR302C, MIR367, MIR302D,
MIR302A, FAM241A, TIFA, AP1AR, NEUROG2, CXXC4, INTS12, SEC24B-AS1, SGMS2, SLAIN2, GIMD1, AIMP1, NFXL1, ATP10D, CNGA1, ZGRF1, CEP135, CRACD, SPINK2, NOA1, POLR2B, ARL9, AASDH, PAICS, PPAT,
PAPSS1, SEC24B, SNORD115-4, SNORD115-6, GSTCD, DKK2, ZAR1, GABRA4, CORIN, COL25A1, CWH43, HOPX, REST, SPMAP2L, ARHGEF38-IT1, CDH6, MCUB, SNORD115-7, LEF1, COX7B2, ALPK1, EXOC1, RCVRN, SNORD115-8, TBCK,
EGF, RPL34-DT, TET2, LOC644145, MAN2A1, TXK, IGFBP7, LDLRAD4, AQP4, PCAT18, DOK6, CSMD3, SELENBP1, ARHGEF38, TAF4B, GABRB1, SRP72, SNX29P1, CEBPD, AQP4-AS1, SLC25A52, B4GALT6, IGFBP7-AS1, MIR302F, DSC2,
DSC1, MCM4, LINC01194, TRAPPC8, RNF125, RNF138, ELOVL6, ADGRL3, TTR, SCAPER, DSC3, SNORD115-9, SNORD115-12, SNORD115-5, LOC100652770, MEP1B, LINC00293, KCTD1, DSG1, WBP11P1, SNORD115-10, SNORD109A, SNORD109B, DSG2, ZNF24,
ZNF271P, ZNF396, INO80C, DSG3, MIR3975, MIR187, C18ORF21, KLHL14, ANK2, NRXN3, ACTR3BP2, RTTN, DSG4, FAM133DP, PPA2, MAPRE2, DTNA, LOC100134317, GALNT1, SLC39A6, ELP2, CDH2, TPGS2, NOL4, KC6,
MIR4318, CBLN2, RIMBP2, LINC00665, PIK3C3, LOC100505817, PRKDC, NRG3, CHST9, ASXL3, ZNF397, MIR5583-2, MIR5583-1, ZSCAN30, TEC, SYT4, CD226, KIAA1328, GGT8P, SPIDR, PSTPIP2, LOC654342, SLC14A1, RMND5A, RNF103-CHMP3,
MIR4319, EPG5, CCDC178, HAUS1, SIGLEC15, CDH19, LOC100505776, MIR548AV, ARK2N, ATP5F1A, C18orf63, TIMM21, FBXO15, CYB5A, HDHD2, SOCS6, MIR5011, DSEL, LILRA3, LOC400655, ELOA3BP, ELOA2, ELOA3DP, ELOA3P, APOBEC3A,
MIR4743, SNORD58B, RPL17, MIR1539, SNORD58A, SNORD58C, RPL17-C18orf32, C18orf32, NSF, IER3IP1, ACAA2, SCARNA17, CNDP1, ZNF407-AS1, CNDP2, MOCOS, ZBTB7C, MIR4744, SMAD7, ARK2C, SMIM21, PTGR3, TSHZ1, STARD6, C18orf54,
MIR122, MIR3591, DIPK1C, LOC100131655, SNORA37, POLI, TBC1D3B, MC4R, LIPG, LINC00908, PMAIP1, SERPINB2, HMSD, NARS1, FECH, SERPINB13, SERPINB12, SERPINB7, VPS4B, KDSR, SERPINB3, DYNAP, ZCCHC2, BOD1L2, ST8SIA3,
TXNL1, CDH20, LOC400654, CCDC68, RAB27B, ZNF236, LOC100505474, SERPINB4, ZNF532, LMAN1, PIAS2, GRP, RAX, LOC100505549, GALR1, CDH7, SERPINB10, SLC66A2, TXNL4A, HSBP1L1, MBD1, CFAP53, CXXC1, SERPINB5, LINC-ROR,
SALL3, SLC25A19, CPLX4, SMAD2, ST8SIA5, OACYLP, ZNF516, ONECUT2, RIT2, MIR4320, LOC339298, GGA3, MIF4GD, MRPS7, LOC100287042, TSEN54, CASKIN2, TMEM94, MIR3678, LLGL2, PHLPP1, MBD2, KATNAL2, TMX3, ZNF407,
RBFA, SERPINB8, NUP85, SUMO2, RELCH
